Organism: Schizosaccharomyces pombe
Source: Gene Ontology annotations
Aspect: molecular function
Evidence codes: IBA biological aspect of ancestor; IDA direct assay

Genes annotated directly (2):
- prp11 (ATP-dependent RNA helicase Prp11): enables, IDA PMID:14713954
- rsd1 (RNA-binding protein Rsd1): enables, IDA PMID:22064476; IBA

GO term: U1 snRNP binding
Binding to a U1 small nuclear ribonucleoprotein particle.
Identifier: GO:1990446
Parent terms: is a snRNP binding
